Organism: Mus musculus
Source: Gene Ontology annotations
Aspect: biological process
Evidence codes: IGI genetic interaction

Genes annotated directly (2):
- Rac1 (Rac family small GTPase 1): acts upstream of or within, IGI with Rac3 PMID:23258346
- Rac3 (Rac family small GTPase 3): acts upstream of or within, IGI with Rac1 PMID:23258346

Further genes annotated to more specific terms (6):
- Arx (aristaless related homeobox)
- Cntn2 (contactin 2)
- Drd1 (dopamine receptor D1)
- Drd2 (dopamine receptor D2)
- Fezf2 (Fez family zinc finger 2)
- Lhx6 (LIM homeobox protein 6)

GO term: cerebral cortex GABAergic interneuron development
The process whose specific outcome is the progression of a cerebral cortex GABAergic interneuron over time, from initial commitment to its fate, to the fully functional differentiated cell.
Identifier: GO:0021894
Parent terms: is a forebrain neuron development; part of cerebral cortex GABAergic interneuron differentiation
Child terms with annotated genes: cerebral cortex GABAergic interneuron migration (6)
